Organism: Drosophila melanogaster
Source: FlyBase phenotype annotations (phenotypic class, or the anatomical structure affected)

Genes whose perturbation gives this phenotype (8):
- arm (armadillo): arm<BCD7> PMID:8162860; arm<8> PMID:8162860
- abd-A: abd-A<iab3-277> PMID:3935319
- Sxl (Sex lethal): Sxl<M12> (male) PMID:11222155
- Abd-B: Abd-B<Fab-6.4+IAB5> (male limited) PMID:21203501; Abd-B<Fab-6.2> PMID:21203501
- JIL-1 (JIL-1 kinase): JIL-1<EP3657> (ectopic, male) PMID:14668387
- CTCF (CTCF): CTCF<R10.3> PMID:17805343; CTCF<R15.4> PMID:17805343; CTCF<P35.2> PMID:17805343; 1 more
- Prosbeta6 (Proteasome beta6 subunit): Prosβ6<1.tSa> PMID:8415617
- exd (extradenticle): exd<1> PMID:7635057

Phenotype: abdominal sternite 5
Any abdominal sternite (FBbt:00004477) that is part of some abdominal segment 5 (FBbt:00000026).
Identifier: FBbt:00004803
Parent terms: is a abdominal sternite; part of adult abdominal segment 5
